Organism: Homo sapiens
Source: ChEA3 tissue library, lung
Content: genes co-expressed with the factor in samples of this tissue

Co-expressed genes (300):
RP11-166O4.4, KRT18P27, RP11-609L23.2, RP11-1046B16.1, RP11-730B22.1, MRPL3P1, ALG1L10P, CYCSP39, SLC22A10, BCAP31P2, RP11-201O14.1, RP11-88E18.1, CPSF4L, FTMT, RPL35AP33, RPL7P45, RP11-274J2.1, RP11-1006G14.3, RP11-638L3.2, CTD-2233C11.3, RP11-874G11.1, RP11-613G13.1, ATP5PBP3, RP11-430L17.1, RP11-626A5.2,
AC079807.1, RP11-83M16.1, RP11-433O3.1, RP11-728K20.1, SETP12, RP11-393N4.2, RPL29P30, TRBJ1-4, CTD-3199J23.6, RP11-573G6.2, RP11-798G7.4, OR5M8, RP5-996D20.3, EIF3IP1, GCSHP1, RP11-196I18.3, RP11-983G14.5, KRT18P58, PPIAP25, RPSAP15, PTCD2P2, RP11-8L18.2, RP11-61D1.3, PRORY, CTD-2564P9.3,
AC007115.3, RP11-603B13.1, FAM90A6P, HNRNPCP9, CH507-236L23.4, VN1R70P, AC079776.6, RP11-775A1.2, AC012075.1, RP3-375P9.2, EEF1DP8, RP11-983G14.2, RP4-614C10.3, RP11-335L23.2, OR4C9P, EXTL2P1, BSNDP4, RP11-449H3.1, PPP1R26P4, RAB42P1, OR4C14P, AC063976.1, OR4A46P, RP3-492P14.2, RP11-60C6.3,
OR5L2, RP11-589F4.2, PRSS58, RP11-659P15.2, FGF3, AC006022.4, RP11-382F24.1, OR52E6, IGHEP1, PSMC1P8, RP4-555N2.4, AC018755.16, OR4A43P, CEACAM18, CRYAA, AP001425.14, AC073135.2, OR1X5P, RP11-296C13.1, PPIAP7, ACTRT1, CTC-235G5.2, RESP18, VN1R96P, MTCYBP29,
SETP15, ST13P14, OR11H6, USP17L18, RP11-927P21.9, MTND2P11, OR1G1, RP11-127H13.1, RP11-59E19.3, TACC1P1, TGM7, CSHL1, RP13-977E11.1, SAPCD2P4, OR4A18P, AC062016.3, SCGB1D1, SPMIP7, CALM2P4, FAF2P1, TUBA3GP, C7orf33, RP11-810K23.10, RP3-468B3.4, CLDN17,
RPL30P7, MMP26, MYCLP2, KRTAP12-2, OR11H4, RP11-282M16.1, RP11-56P9.11, RP11-278L15.3, ZNF285CP, NENFP3, RP11-107P7.2, MRGPRX4, KRTAP4-6, MTND4P34, CENPUP1, OR2M5, RP13-359K18.1, RP11-463J7.1, RP11-366N18.2, SEPHS1P6, MTND1P31, OR9L1P, ICE2P2, RP11-219H23.1, RP11-614F17.1,
ANKRD26P2, OR6B2, RAC1P8, RP11-68L18.2, RP11-314A15.2, SSU72L2, SPPL2C, TUBBP11, OR8A3P, CCNB2P1, RP11-123G9.1, LL0XNC01-221F2.2, CCDC166, RP11-521C20.1, PGAM3P, RP11-158N24.1, AC018634.9, UBTFL5, OR2M4, OR4A50P, FAM166AP1, OR10A2, MTND5P23, OR11K2P, RP11-368M16.10,
RP11-333E13.2, PRM1, RP3-347M6.2, RP11-323K10.1, RPSAP32, AC092170.1, TRIM43CP, RP11-113D6.9, OSBPL9P4, OR9A1P, FAM47B, MTCYBP15, OR5AQ1P, RP11-216F5.1, CTC-344H19.6, SLITRK2, RP11-278L15.4, RP1-272E8.2, PDLIM1P3, CICP18, RP11-372E1.1, EXOGP1, RP1-37N7.6, RP11-432M8.1, SERBP1P2,
REXO1L5P, NACAP7, POM121L8P, AF003529.2, ANHX, HMGB1P13, UGT2B26P, CICP12, KRT8P20, SALL4P2, FABP5P10, MTND4P15, KRT8P41, FAM47C, RP11-448N11.2, RP11-651J20.1, AC111200.7, RP11-386I14.3, RP11-290L1.7, ASNSP6, EIF4EBP2P3, OR4V1P, IFNWP18, OR6K4P, DUX4L20,
DUX4L22, DUX4L23, DUX4L24, Z84721.4, PHB1P17, RP11-769N21.2, MGAT2P2, RP11-646J21.7, PRELID1P4, RP11-244J10.1, CTC-471F3.5, RP11-399D15.1, CDK2AP2P3, RP11-259P15.3, BNIP3P15, RP11-172C16.5, NMNAT1P2, RP11-641C17.4, TRIM60P19, NEK4P3, OR7E121P, GPRASP3P1, IGHVII-44-3, AC010153.3, AC016292.3,
RP11-321E2.8, IFNNP, AC004837.3, RP11-707M1.9, DASS-397D15.5, HK2P1, RP11-536C10.20, OR10AG1, RPSAP76, RPL17P40, AC092646.1, UGT2B25P, BCL2L10, METTL18, CTC-209L16.1, TRPC7, CTD-2336H13.1, RAET1M, OR4G1P, RP11-225N10.3, LRIT1, AGGF1P4, RP11-485C11.1, LARP7P4, OR5B17,
CHIC2, RP11-680L20.1, OR6C5P, OR52M2P, RP11-995C19.2, ATP4A, CYP11B2, RP11-83J16.1, OR51A6P, RP11-144G6.13, YRDCP3, RPL35AP21, GHC-602D8.2, RP11-529P9.1, CTD-2350C19.5, RP11-119H12.3, RNASEH2B, AC004062.2, LDHAP1, OR5M9, HSPA8P11, RP11-200A13.2, RP11-438N5.4, SLC2A3P2, IGHV3-57

Transcription factor: DUXA (double homeobox A)
